PD227835
Homo sapiens, Probes & Drugs

Targets (18):
- MAPT (microtubule associated protein tau): biochemical pActivity 5.1
- RORC (RAR related orphan receptor C): biochemical pActivity 5.28
- KMT2A (lysine methyltransferase 2A): biochemical pActivity 4.5
- HTT (huntingtin): biochemical pActivity 4.95
- NPSR1 (neuropeptide S receptor 1): biochemical pActivity 5.0
- BLA(TEM-2): cellular pActivity 5.08
- FFP: biochemical pActivity 4.45
- MAPK1 (mitogen-activated protein kinase 1): biochemical pActivity 4.6
- OPRK1 (opioid receptor kappa 1): biochemical pActivity 5.26
- TGR: biochemical pActivity 6.4
- PKM (pyruvate kinase M1/2): biochemical pActivity 4.85
- TLR9 (toll like receptor 9): cellular pActivity 5.45
- DNAB: biochemical pActivity 5.94
- AMPC: biochemical pActivity 4.05
- RAD51 (RAD51 recombinase): biochemical pActivity 5.9
- MEN1 (menin 1): biochemical pActivity 4.5
- HPGD (15-hydroxyprostaglandin dehydrogenase): biochemical pActivity 4.55
- ALDH1A1 (aldehyde dehydrogenase 1 family member A1): biochemical pActivity 4.45
